# GOBP_IMMUNE_RESPONSE_IN_GUT_ASSOCIATED_LYMPHOID_TISSUE

Organism: Mus musculus
Source: MSigDB 2026.2.Mm, GO biological process

immune response in gut-associated lymphoid tissue

Members (6):
- Bpifa1 (BPI fold containing family A, member 1)
- Bpifa5 (BPI fold containing family A, member 5)
- Prdm16 (PR domain containing 16)
- Rorc (RAR-related orphan receptor gamma)
- Ttll1 (tubulin tyrosine ligase-like 1)
- Zbtb46 (zinc finger and BTB domain containing 46)

Exact source: GO:0002387
